Organism: Caenorhabditis elegans
Source: Alliance of Genome Resources disease annotations
Evidence codes: IEA electronic annotation

Associated genes (1):
- wshc-5 (WASH complex subunit strumpellin): implicated via orthology, IEA based on WASHC5 (Hsa), Washc5 (Mmu)

Disease: hereditary spastic paraplegia 8
A hereditary spastic paraplegia that has material basis in mutation in the KIAA0196 gene on chromosome 8q24.
Identifier: DOID:0110823
Synonyms: autosomal dominant spastic paraplegia 8; autosomal dominant spastic paraplegia type 8; spastic paraplegia 8; spastic paraplegia type 8; SPG 8; SPG8
Parent terms: is a autosomal dominant disease; is a hereditary spastic paraplegia
